Organism: Gallus gallus
Source: Gene Ontology annotations
Aspect: molecular function
Evidence codes: IEA electronic annotation; ISS sequence or structural similarity

Genes annotated directly (1):
- PARP1 (poly(ADP-ribose) polymerase 1): enables, IEA; ISS

GO term: NAD+-protein-histidine ADP-ribosyltransferase activity
Catalysis of the reaction: L-histidyl-[protein] + NAD+ = H+ + Nt-(ADP-D-ribosyl)-L-histidyl-[protein] + nicotinamide.
Identifier: GO:0140815
Parent terms: is a NAD+-protein mono-ADP-ribosyltransferase activity
